# Non-spherocytic hemolytic anemia due to hexokinase deficiency

Organism: Homo sapiens
Source: Orphanet rare diseases and associated genes

Nonspherocytic haemolytic anaemia due to hexokinase deficiency is characterised by severe hemolysis, appearing in infancy. Seventeen affected families have been reported so far. Transmission is autosomal recessive. Mutations have been described in HK1, the gene that encodes red blood cell-specific hexokinase-R.

Associated genes (1):
- HK1 (hexokinase 1): disease-causing germline mutation(s), PMID:12393545

Identifier: ORPHA:90031
Parent terms: is a Hemolytic anemia due to a disorder of glycolytic enzymes
